decreased length of anterior-posterior axis
Xenopus tropicalis, Xenbase phenotype annotations

Decreased length or shortening of the anterior-posterior axis.

Identifier: XPO:0103561
Synonyms: short anterior-posterior axis

Genes whose perturbation gives this phenotype (114):
- inhbb (inhibin subunit beta B): morpholino injection PMID:17112317
- smad2 (SMAD family member 2): morpholino injection PMID:17112317
- arid4a (AT-rich interaction domain 4A): morpholino injection PMID:17112317
- dlg1 (discs, large homolog 1): morpholino injection PMID:17112317
- calhm2 (calcium homeostasis modulator 2): morpholino injection PMID:17112317
- mark2 (microtubule affinity regulating kinase 2): morpholino injection PMID:17112317
- tbxt.2 (T-box transcription factor T gene 2): morpholino injection PMID:17112317
- zmynd11 (zinc finger MYND-type containing 11): morpholino injection PMID:17112317
- tbx3 (T-box 3): morpholino injection PMID:17112317
- rbl2 (retinoblastoma-like 2): morpholino injection PMID:17112317
- pdss2 (decaprenyl diphosphate synthase subunit 2): morpholino injection PMID:17112317
- tgif2 (TGFB induced factor homeobox 2): morpholino injection PMID:17112317
- suv39h2 (suppressor of variegation 3-9 homolog 2): morpholino injection PMID:17112317
- tmem70 (transmembrane protein 70): morpholino injection PMID:17112317
- dkk1 (dickkopf WNT signaling pathway inhibitor 1): mRNA injection PMID:22726442
- cdx1 (caudal type homeobox 1): morpholino injection PMID:17112317
- st13 (ST13, Hsp70 interacting protein): morpholino injection PMID:17112317
- trabd2b (Trab domain containing 2B): mRNA injection PMID:22726442
- acbd6 (acyl-CoA binding domain containing 6): morpholino injection PMID:17112317
- nodal1 (nodal homolog 1): morpholino injection PMID:17112317
- kdm2a (lysine (K)-specific demethylase 2A): morpholino injection PMID:17112317
- timm29 (translocase of inner mitochondrial membrane 29): morpholino injection PMID:17112317
- klf11 (KLF transcription factor 11): morpholino injection PMID:17112317
- cdc42 (cell division cycle 42): morpholino injection PMID:17112317
- spice1 (spindle and centriole associated protein 1): morpholino injection PMID:17112317
- nipbl (NIPBL, cohesin loading factor): morpholino injection PMID:17112317
- dync1i2 (dynein, cytoplasmic 1, intermediate chain 2): morpholino injection PMID:17112317
- pard6b (par-6 family cell polarity regulator beta): morpholino injection PMID:17112317
- tp53 (tumor protein p53): morpholino injection PMID:17112317
- fzd8 (frizzled class receptor 8): morpholino injection PMID:17112317
- vegt (vegt protein): morpholino injection PMID:17112317
- smad1 (SMAD family member 1): morpholino injection PMID:17112317
- ywhaq (tyrosine 3-monooxygenase/tryptophan 5-monooxygenase activation protein theta): morpholino injection PMID:17112317
- lefty1 (left-right determination factor 1): morpholino injection PMID:17112317
- pard3b (par-3 family cell polarity regulator beta): morpholino injection PMID:17112317
- dctn2 (dynactin subunit 2): morpholino injection PMID:17112317
- rxrb (retinoid X receptor beta): morpholino injection PMID:17112317
- chn2 (chimerin 2): morpholino injection PMID:17112317
- clk3 (CDC like kinase 3): morpholino injection PMID:34146908
- rnf112 (ring finger protein 112): morpholino injection PMID:17112317
- tbx2 (T-box 2): morpholino injection PMID:17112317
- ubn2 (ubinuclein 2): morpholino injection PMID:17112317
- kmt5b (lysine methyltransferase 5B): morpholino injection PMID:17112317
- ap1m2 (adaptor related protein complex 1 subunit mu 2): morpholino injection PMID:17112317
- padi2 (peptidyl arginine deiminase 2): morpholino injection PMID:17112317
- prdm1 (PR domain 1): morpholino injection PMID:17112317
- heatr5b (HEAT repeat containing 5B): morpholino injection PMID:17112317
- fzd6 (frizzled class receptor 6): morpholino injection PMID:17112317
- dock7 (dedicator of cytokinesis 7): morpholino injection PMID:17112317
- ptprk (protein tyrosine phosphatase receptor type K): morpholino injection PMID:31934854; CRISPR PMID:31934854
- sugt1 (SGT1 homolog, MIS12 kinetochore complex assembly cochaperone): morpholino injection PMID:17112317
- ubtd2 (ubiquitin domain containing 2): morpholino injection PMID:17112317
- tbx6 (T-box 6): morpholino injection PMID:17112317
- smad7 (SMAD family member 7): morpholino injection PMID:17112317
- ing2 (inhibitor of growth family member 2): morpholino injection PMID:17112317
- ncaph2 (non-SMC condensin II complex subunit H2): morpholino injection PMID:17112317
- slc35d1 (solute carrier family 35 member D1): morpholino injection PMID:26100918
- rad51 (RAD51 recombinase): morpholino injection PMID:17112317
- tsg101 (tumor susceptibility 101): morpholino injection PMID:17112317
- dnal4 (dynein axonemal light chain 4): morpholino injection PMID:17112317
- dync1li1 (dynein cytoplasmic 1 light intermediate chain 1): morpholino injection PMID:17112317
- znf674 (zinc finger protein 674): morpholino injection PMID:17112317
- actr6 (ARP6 actin related protein 6 homolog): morpholino injection PMID:17112317
- smad10 (SMAD family member 10): morpholino injection PMID:17112317
- ext1 (exostosin glycosyltransferase 1): morpholino injection PMID:17112317
- smad4 (SMAD family member 4): morpholino injection PMID:17112317
- zfp160 (zinc finger protein 160): morpholino injection PMID:17112317
- ywhab (tyrosine 3-monooxygenase/tryptophan 5-monooxygenase activation protein beta): morpholino injection PMID:17112317
- pard6g (par-6 family cell polarity regulator gamma): morpholino injection PMID:17112317
- znf326 (zinc finger protein 326): morpholino injection PMID:17112317
- dmd.1 (dystrophin, gene 1): morpholino injection PMID:17112317
- id3 (inhibitor of DNA binding 3, HLH protein): morpholino injection PMID:14745953
- hap1 (huntingtin-associated protein 1): morpholino injection PMID:17112317
- nradd (neurotrophin receptor associated death domain): morpholino injection PMID:17112317
- znrf3 (zinc and ring finger 3): morpholino injection PMID:31934854
- fzd7 (frizzled class receptor 7): morpholino injection PMID:17112317
- skida1 (SKI/DACH domain containing 1): morpholino injection PMID:17112317
- trabd2a (TraB domain containing 2A): morpholino injection PMID:22726442
- serpina3 (serpin peptidase inhibitor, clade A (alpha-1 antiproteinase, antitrypsin), member 3): morpholino injection PMID:17112317
- smad3 (SMAD family member 3): morpholino injection PMID:17112317
- lhx1 (LIM homeobox 1): morpholino injection PMID:17112317
- nodal3 (nodal homolog 3, gene 1): morpholino injection PMID:17112317
- wnt11b (wingless-type MMTV integration site family, member 11B): morpholino injection PMID:17112317
- ing5 (inhibitor of growth family member 5): morpholino injection PMID:17112317
- itgb1 (integrin subunit beta 1): morpholino injection PMID:17112317
- wnt5b (Wnt family member 5B): morpholino injection PMID:17112317
- ap2m1 (adaptor related protein complex 2 subunit mu 1): morpholino injection PMID:17112317
- tbxt (T-box transcription factor T): morpholino injection PMID:17112317
- cep295 (centrosomal protein 295): morpholino injection PMID:17112317
- zup1 (zinc finger containing ubiquitin peptidase 1): morpholino injection PMID:17112317
- rb1 (retinoblastoma 1): morpholino injection PMID:17112317
- angptl4 (angiopoietin like 4): morpholino injection PMID:29017031
- trmt61a (tRNA methyltransferase 61A): morpholino injection PMID:17112317
- pqbp1 (polyglutamine binding protein 1): morpholino injection PMID:25209246
- dync2h1 (dynein, cytoplasmic 2, heavy chain 1): morpholino injection PMID:17112317
- cdk2ap2 (cyclin-dependent kinase 2 associated protein 2): morpholino injection PMID:17112317
- fgfr3 (fibroblast growth factor receptor 3 (achondroplasia, thanatophoric dwarfism)): morpholino injection PMID:17112317
- atosa (atos homolog A): morpholino injection PMID:17112317
- celsr1 (cadherin EGF LAG seven-pass G-type receptor 1): morpholino injection PMID:17112317
- smad6 (SMAD family member 6): morpholino injection PMID:17112317
- fzd2 (frizzled class receptor 2): morpholino injection PMID:17112317
- reep4 (receptor accessory protein 4): morpholino injection PMID:17112317
- eed (embryonic ectoderm development): morpholino injection PMID:17112317
- ywhae (tyrosine 3-monooxygenase/tryptophan 5-monooxygenase activation protein epsilon): morpholino injection PMID:17112317
- prkci (protein kinase C iota): morpholino injection PMID:17112317
- cers2 (ceramide synthase 2): morpholino injection PMID:17112317
- rtf2 (replication termination factor 2): morpholino injection PMID:17112317
- mau2 (MAU2, sister chromatid cohesion factor): morpholino injection PMID:17112317
- dynlt1 (dynein light chain Tctex-type 1): morpholino injection PMID:17112317
- ywhah (tyrosine 3-monooxygenase/tryptophan 5-monooxygenase activation protein eta): morpholino injection PMID:17112317
- ccz1b (CCZ1 homolog B, vacuolar protein trafficking and biogenesis associated): morpholino injection PMID:17112317
- pinx1 (PIN2 (TERF1) interacting telomerase inhibitor 1): morpholino injection PMID:17112317
- hcfc1r1 (host cell factor C1 regulator 1): morpholino injection PMID:17112317
- ahnak (AHNAK nucleoprotein): morpholino injection PMID:17112317
